Disease: Broad toe
Species: Homo sapiens
Database: DisGeNET, all sources
UMLS: C1865038
Class: Finding

Score 0.1 to 0.3 (11):
- DVL1 (dishevelled segment polarity protein 1)
- DVL3 (dishevelled segment polarity protein 3)
- GPC4 (glypican 4)
- GPC3 (glypican 3)
- GLI3 (GLI family zinc finger 3)
- ROR2 (ROR family WNT receptor 2)
- WNT5A (Wnt family member 5A)
- TRIP12 (thyroid hormone receptor interactor 12)
- MED12 (mediator complex subunit 12)
- SRCAP (Snf2 related CREBBP activator protein)
- IFT122 (intraflagellar transport 122)
